Disease: CEDNIK syndrome
Species: Rattus norvegicus
Database: Alliance of Genome Resources disease annotations
Description: A syndrome that has material basis in homozygous mutation in the SNAP29 gene and characterized by a unique constellation of clinical manifestations including microcephaly, severe neurologic impairment, psychomotor retardation, failure to thrive, facial dysmoprhism, palmoplantar keratoderma and late-onset ichthyosis.
Identifier: DOID:0060337
Synonyms: cerebral dysgenesis, neuropathy, ichthyosis and keratoderma syndrome; cerebral dysgenesis, neuropathy, ichthyosis, and palmoplantar keratoderma syndrome
Parent terms: is a autosomal recessive disease; is a palmoplantar keratosis; is a Neurocutaneous Syndromes
Evidence codes: IEA electronic annotation

Associated genes (1):
- Snap29 (synaptosome associated protein 29): implicated via orthology, IEA based on SNAP29 (Hsa), Snap29 (Mmu), snap29 (Dre)
